Disease: periventricular nodular heterotopia 9
Species: Rattus norvegicus
Database: Rat Genome Database disease ontology annotations
Description: A periventricular nodular heterotopia characterized as a malformation of cortical development that has material basis in heterozygous mutation in the MAP1B gene on chromosome 5q13.
Identifier: DOID:0061246
Synonyms: PVNH9
Parent terms: is a periventricular nodular heterotopia; is a autosomal dominant disease
Evidence codes: ISO sequence orthology

Genes annotated directly (1):
- Map1b (microtubule-associated protein 1B): ISO from OMIM; ISO from ClinVar PMID:25741868
